Disease: Nevi and Melanomas
Species: Homo sapiens
Database: DisGeNET, all sources
UMLS: C0206769
Class: Neoplastic Process

Score 0.3 or more (1):
BAP1

Score below 0.1, mostly text-mined (29):
BRAF, CCND1, RAF1, APAF1, AQP1, BRCA1, CDKN2A, CDKN2B, EIF2S1, EIF4E, IGF1, KIT, PAX3, PTEN, RREB1, SKP2, SOX2, TP53, PDLIM7, IFI30, MRPL28, SUB1, ZHX2, CADM1, NXT1,
MIR205, MIR21, H3P9, H3P10
